# placenta blood vessel development

Organism: Mus musculus
Source: Gene Ontology annotations
Aspect: biological process
Evidence codes: IMP mutant phenotype

The process whose specific outcome is the progression of a blood vessel of the placenta over time, from its formation to the mature structure.

Genes annotated directly (15):
- Nr2f2 (nuclear receptor subfamily 2, group F, member 2): acts upstream of or within, IMP PMID:17404209
- Apela (apelin receptor early endogenous ligand): involved in, IMP PMID:28663440
- Prl7d1 (prolactin family 7, subfamily d, member 1): acts upstream of or within, IMP PMID:31012985
- Rbm15 (RNA binding motif protein 15): acts upstream of or within, IMP (results in development of extraembryonic vascular system) PMID:18981216
- Fosl1 (fos-like antigen 1): acts upstream of or within, IMP PMID:11044407
- Pkd2 (polycystin 2, transient receptor potential cation channel): involved in, IMP PMID:20862291
- Map2k1 (mitogen-activated protein kinase kinase 1): acts upstream of or within, IMP (results in development of extraembryonic vascular system) PMID:10209122
- Pkd1 (polycystin 1, transient receptor potential channel interacting): involved in, IMP PMID:20862291
- Spint1 (serine protease inhibitor, Kunitz type 1): acts upstream of or within, IMP (results in development of extraembryonic component) PMID:17174946
- Vash1 (vasohibin 1): acts upstream of or within, IMP PMID:25184477
- Notch2 (notch 2): acts upstream of or within, IMP PMID:17359302
- Arid1a (AT-rich interaction domain 1A): acts upstream of or within, IMP (results in development of extraembryonic component) PMID:23129809
- Vash2 (vasohibin 2): acts upstream of or within, IMP PMID:25184477
- Socs3 (suppressor of cytokine signaling 3): acts upstream of or within, IMP (results in development of extraembryonic component) PMID:11481489
- Wdr83 (WD repeat domain containing 83): acts upstream of or within, IMP PMID:37509073

Further genes annotated to more specific terms (25):
Akt1 Ccn1 Esx1 Fbxw8 Fzd5 Ggnbp2 Hes1 Hey1 Hey2 Hs6st1 Junb Llgl2 Mapk1 Ncoa6 Nfe2 Nsdhl Ovol2 Plcd1 Plcd3 Plg Rbpj Syde1 Synb Tmed2 Wnt2

Identifier: GO:0060674
Parent terms: is a blood vessel development; part of placenta development
Child terms with annotated genes: labyrinthine layer blood vessel development (27)
